Idiopathic acute eosinophilic pneumonia
Homo sapiens, Enrichr library Rare Diseases AutoRIF Gene Lists

Set type: genes associated with a disease
Resource: https://amp.pharm.mssm.edu/geneshot/

Genes (57):
ACE, ACR, ADAM8, AIP, ANG, BAD, BCR, BID, CCL11, CCL16, CCL17, CCL19, CCL2, CCL21, CCL22, CCL4, CCL5, CCR3, CCR7, CD19, CD4, CPE, CRP, CSF3R, CXCL10,
DLD, EBP, EMB, FGFR1, FIP1L1, HAL, HBD, HIRA, HP, ICAM1, IL10, IL13, IL17C, IL18, IL1RN, IL25, IL33, IL5, INS, KL, MAL, MARS1, MBP, MIP, MPO,
MUC1, NOS2, PDGFRA, PDGFRB, RAG2, RNASE3, TNF
